Organism: Homo sapiens
Source: Harmonizome dataset Phosphosite Textmining Biological Term Annotations
Set type: biological term
Association: protein-biological term associations by occurrence of biological term in abstracts of publications describing phosphosite on protein
Measurement: association by text-mining

Genes (97):
- CBY1 (chibby 1, beta catenin antagonist)
- CDH1 (cadherin 1)
- GSK3A (glycogen synthase kinase 3 alpha)
- LRP6 (LDL receptor related protein 6)
- GSK3B (glycogen synthase kinase 3 beta)
- PRKAA1 (protein kinase AMP-activated catalytic subunit alpha 1)
- SRC (SRC proto-oncogene, non-receptor tyrosine kinase)
- TP53 (tumor protein p53)
- CREBBP (CREB binding lysine acetyltransferase)
- MAPK1 (mitogen-activated protein kinase 1)
- JUP (junction plakoglobin)
- CFL1 (cofilin 1)
- STAT5A (signal transducer and activator of transcription 5A)
- PLCG1 (phospholipase C gamma 1)
- CTNND1 (catenin delta 1)
- MAPK8 (mitogen-activated protein kinase 8)
- ZBED3 (zinc finger BED-type containing 3)
- CTNNB1 (catenin beta 1)
- TCF4 (transcription factor 4)
- DVL2 (dishevelled segment polarity protein 2)
- PKM (pyruvate kinase M1/2)
- RPS6KB1 (ribosomal protein S6 kinase B1)
- CDH2 (cadherin 2)
- ROR2 (ROR family WNT receptor 2)
- MYC (MYC proto-oncogene, bHLH transcription factor)
- PTK2 (protein tyrosine kinase 2)
- PRKCZ (protein kinase C zeta)
- DDX5 (DEAD-box helicase 5)
- YES1 (YES proto-oncogene 1, Src family tyrosine kinase)
- NDRG1 (N-myc downstream regulated 1)
- FOXO1 (forkhead box O1)
- CEACAM1 (CEA cell adhesion molecule 1)
- RORA (RAR related orphan receptor A)
- APC (APC regulator of Wnt signaling pathway)
- CEBPA (CCAAT enhancer binding protein alpha)
- CREB1 (cAMP responsive element binding protein 1)
- MUC1 (mucin 1, cell surface associated)
- MARK3 (microtubule affinity regulating kinase 3)
- EP300 (EP300 lysine acetyltransferase)
- STAT3 (signal transducer and activator of transcription 3)
- CDX2 (caudal type homeobox 2)
- AXIN1 (axin 1)
- RRM2 (ribonucleotide reductase regulatory subunit M2)
- PRKCD (protein kinase C delta)
- ZAP70 (zeta chain of T cell receptor associated protein kinase 70)
- EGFR (epidermal growth factor receptor)
- CTTN (cortactin)
- LAT (linker for activation of T cells)
- DVL1 (dishevelled segment polarity protein 1)
- NFE2L2 (NFE2 like bZIP transcription factor 2)
- SNAI1 (snail family transcriptional repressor 1)
- CSNK1E (casein kinase 1 epsilon)
- ATF4 (activating transcription factor 4)
- PSEN1 (presenilin 1)
- CRYAB (crystallin alpha B)
- YAP1 (Yes1 associated transcriptional regulator)
- BAD (BCL2 associated agonist of cell death)
- MAPK3 (mitogen-activated protein kinase 3)
- PTK2B (protein tyrosine kinase 2 beta)
- SP1 (Sp1 transcription factor)
- PTEN (phosphatase and tensin homolog)
- TNIK (TRAF2 and NCK interacting kinase)
- RPS6KA1 (ribosomal protein S6 kinase A1)
- PTPN1 (protein tyrosine phosphatase non-receptor type 1)
- FRAT1 (FRAT regulator of Wnt signaling pathway 1)
- MARCKS (myristoylated alanine rich protein kinase C substrate)
- LEF1 (lymphoid enhancer binding factor 1)
- WWTR1 (WW domain containing transcription regulator 1)
- E2F1 (E2F transcription factor 1)
- AKT1 (AKT serine/threonine kinase 1)
- CSNK2A1 (casein kinase 2 alpha 1)
- NOS3 (nitric oxide synthase 3)
- BMP15 (bone morphogenetic protein 15)
- VANGL2 (VANGL planar cell polarity protein 2)
- UBE2R2 (ubiquitin conjugating enzyme E2 R2)
- IQGAP1 (IQ motif containing GTPase activating protein 1)
- NEUROG2 (neurogenin 2)
- KHSRP (KH-type splicing regulatory protein)
- PECAM1 (platelet and endothelial cell adhesion molecule 1)
- PXN (paxillin)
- JUN (Jun proto-oncogene, AP-1 transcription factor subunit)
- TCF7L2 (transcription factor 7 like 2)
- MAPK14 (mitogen-activated protein kinase 14)
- SMAD2 (SMAD family member 2)
- CDH5 (cadherin 5)
- CDC73 (cell division cycle 73)
- DISC1 (DISC1 scaffold protein)
- CTNNA1 (catenin alpha 1)
- H3-3B (H3.3 histone B)
- ANKRD6 (ankyrin repeat domain 6)
- NFKBIA (NFKB inhibitor alpha)
- RELA (RELA proto-oncogene, NF-kB subunit)
- HRAS (HRas proto-oncogene, GTPase)
- CDKN1B (cyclin dependent kinase inhibitor 1B)
- MAPT (microtubule associated protein tau)
- PDPK1 (3-phosphoinositide dependent protein kinase 1)
- MAPK9 (mitogen-activated protein kinase 9)

Set: beta-catenin
